# NONHSAG052570

Organism: Homo sapiens
Source: miEAA, NPInter mature

microRNAs (11):
hsa-miR-1271-3p, hsa-miR-143-3p, hsa-miR-155-3p, hsa-miR-182-3p, hsa-miR-187-3p, hsa-miR-3167, hsa-miR-4770, hsa-miR-6088, hsa-miR-7-2-3p, hsa-miR-876-5p, hsa-miR-96-5p
